Midi_433, allen brain
Homo sapiens, Human Reference Atlas ASCT+B tables

Located in: brain
Organ: allen brain
References: Siletti, Kimberly et al. 2022. "Transcriptomic diversity of cell types across the adult human brain." bioRxiv. https://doi.org/10.1101/2022.10.12.511898; https://doi.org/10.1101/2022.10.12.511898

Gene markers (4):
PRSS12 RELN HHIP OTX2-AS1
